Pathway: Inositol Phosphate Metabolism
Species: Rattus norvegicus
Database: PathWhiz, Enrichment Map gene sets
Identifier: PW088368
Note: members projected from human orthologs

Genes (12):
Bpnt1 Impa1 Inpp4a Inpp4b Inpp5j Ip6k1 Ipmk Ippk Isyna1 Itpk1 Itpka Nudt3
